# spliceosomal complex assembly

Organism: Homo sapiens
Source: Harmonizome dataset GO Biological Process Annotations 2025
Set type: biological process
Association: gene-biological process associations from curated gene annotations
Measurement: association by literature curation

The aggregation, arrangement and bonding together of a spliceosomal complex, a ribonucleoprotein apparatus that catalyzes nuclear mRNA splicing via transesterification reactions. (Gene Ontology, GO_0000245)

Genes (64):
- SRPK1 (SRSF protein kinase 1)
- PHF5A (PHD finger protein 5A)
- RSRP1 (arginine and serine rich protein 1)
- SNRPB2 (small nuclear ribonucleoprotein polypeptide B2)
- SNRPG (small nuclear ribonucleoprotein polypeptide G)
- CELF1 (CUGBP Elav-like family member 1)
- SRSF5 (serine and arginine rich splicing factor 5)
- SNRPD2 (small nuclear ribonucleoprotein D2 polypeptide)
- SNRNP200 (small nuclear ribonucleoprotein U5 subunit 200)
- SRSF10 (serine and arginine rich splicing factor 10)
- SF1 (splicing factor 1)
- SNRPE (small nuclear ribonucleoprotein polypeptide E)
- BUD13 (BUD13 spliceosome associated protein)
- LUC7L (LUC7 like)
- SRSF9 (serine and arginine rich splicing factor 9)
- DDX39B (DExD-box helicase 39B)
- SNRPD3 (small nuclear ribonucleoprotein D3 polypeptide)
- RBMX2 (RNA binding motif protein X-linked 2)
- YTHDC1 (YTH N6-methyladenosine RNA binding protein C1)
- PRPF19 (pre-mRNA processing factor 19)
- SF3A2 (splicing factor 3a subunit 2)
- CRNKL1 (crooked neck pre-mRNA splicing factor 1)
- CELF3 (CUGBP Elav-like family member 3)
- SNRPF (small nuclear ribonucleoprotein polypeptide F)
- U2AF2 (U2 small nuclear RNA auxiliary factor 2)
- SF3B5 (splicing factor 3b subunit 5)
- SF3B1 (splicing factor 3b subunit 1)
- SNIP1 (Smad nuclear interacting protein 1)
- DDX23 (DEAD-box helicase 23)
- PUF60 (poly(U) binding splicing factor 60)
- SRSF6 (serine and arginine rich splicing factor 6)
- TXNL4A (thioredoxin like 4A)
- ZRSR2 (zinc finger CCCH-type, RNA binding motif and serine/arginine rich 2)
- SRPK3 (SRSF protein kinase 3)
- SRSF1 (serine and arginine rich splicing factor 1)
- SF3B2 (splicing factor 3b subunit 2)
- KHDC4 (KH domain containing 4, pre-mRNA splicing factor)
- SNRPB (small nuclear ribonucleoprotein polypeptides B and B1)
- CELF6 (CUGBP Elav-like family member 6)
- SF3A3 (splicing factor 3a subunit 3)
- SETX (senataxin)
- SF3B4 (splicing factor 3b subunit 4)
- CELF5 (CUGBP Elav-like family member 5)
- LUC7L3 (LUC7 like 3 pre-mRNA splicing factor)
- NOL3 (nucleolar protein 3)
- HTATSF1 (HIV-1 Tat specific factor 1)
- SF3B6 (splicing factor 3b subunit 6)
- NCBP1 (nuclear cap binding protein subunit 1)
- SF3A1 (splicing factor 3a subunit 1)
- USP39 (ubiquitin specific peptidase 39)
- SRPK2 (SRSF protein kinase 2)
- LUC7L2 (LUC7 like 2, pre-mRNA splicing factor)
- RBM5 (RNA binding motif protein 5)
- DDX42 (DEAD-box helicase 42)
- SNRPA1 (small nuclear ribonucleoprotein polypeptide A')
- CELF2 (CUGBP Elav-like family member 2)
- SF3B3 (splicing factor 3b subunit 3)
- PRPF6 (pre-mRNA processing factor 6)
- CELF4 (CUGBP Elav-like family member 4)
- DDX46 (DEAD-box helicase 46)
- SMN1 (survival of motor neuron 1, telomeric)
- DDX1 (DEAD-box helicase 1)
- GCFC2 (GC-rich sequence DNA-binding factor 2)
- SCAF11 (SR-related CTD associated factor 11)

Link: http://amigo.geneontology.org/amigo/term/GO:0000245
